Organism: Schizosaccharomyces pombe
Source: PomBase single-locus phenotype annotations

Genes whose perturbation gives this phenotype (1):
- dni1 (tetraspan protein, claudin Dni1): dni1delta (deletion, cell growth assay) PMID:24514900

Phenotype: sensitive to papuamide B during mating
A phenotype in which cells show increased sensitivity to papuamide B during mating. Cells stop growing (and may die) at a concentration of papuamide B that allows wild type cells to grow.
Identifier: FYPO:0003356
Synonyms: sensitive to papuamide B during conjugation with cellular fusion
Parent terms: is a increased sensitivity to chemical
